protein-tRNA adaptor activity
Macaca mulatta, Gene Ontology annotations

The binding activity of a protein that brings together another protein and a tRNA, permitting those molecules to function in a coordinated way.

Identifier: GO:0180014
Parent terms: is a protein-RNA adaptor activity
Aspect: molecular function
Evidence codes: IBA biological aspect of ancestor

Genes annotated directly (1):
- THUMPD1 (THUMP domain containing 1): enables, IBA
